GO0003713 transcription coactivator activity
Homo sapiens, miEAA, miRWalk GO mature

microRNAs (188):
hsa-let-7a-5p, hsa-let-7b-5p, hsa-let-7c-5p, hsa-let-7d-5p, hsa-let-7e-5p, hsa-let-7f-5p, hsa-let-7g-3p, hsa-miR-1-3p, hsa-miR-100-5p, hsa-miR-101-3p, hsa-miR-103a-3p, hsa-miR-106a-5p, hsa-miR-106b-5p, hsa-miR-107, hsa-miR-10a-5p, hsa-miR-10b-5p, hsa-miR-122-5p, hsa-miR-1226-3p, hsa-miR-1229-3p, hsa-miR-124-3p, hsa-miR-1250-5p, hsa-miR-125a-5p, hsa-miR-125b-2-3p, hsa-miR-125b-5p, hsa-miR-1260b,
hsa-miR-128-3p, hsa-miR-1296-5p, hsa-miR-1301-3p, hsa-miR-1303, hsa-miR-130b-3p, hsa-miR-130b-5p, hsa-miR-132-3p, hsa-miR-133a-3p, hsa-miR-133b, hsa-miR-136-5p, hsa-miR-137-3p, hsa-miR-138-5p, hsa-miR-139-3p, hsa-miR-140-5p, hsa-miR-141-3p, hsa-miR-145-5p, hsa-miR-146a-5p, hsa-miR-148a-3p, hsa-miR-149-5p, hsa-miR-150-5p, hsa-miR-151a-3p, hsa-miR-151a-5p, hsa-miR-155-5p, hsa-miR-15a-5p, hsa-miR-15b-5p,
hsa-miR-16-5p, hsa-miR-17-3p, hsa-miR-17-5p, hsa-miR-181a-2-3p, hsa-miR-181a-5p, hsa-miR-181b-5p, hsa-miR-181d-5p, hsa-miR-182-5p, hsa-miR-183-5p, hsa-miR-185-5p, hsa-miR-186-5p, hsa-miR-18a-3p, hsa-miR-18a-5p, hsa-miR-18b-5p, hsa-miR-191-5p, hsa-miR-192-5p, hsa-miR-193b-3p, hsa-miR-194-5p, hsa-miR-195-5p, hsa-miR-196a-5p, hsa-miR-197-3p, hsa-miR-199a-3p, hsa-miR-199a-5p, hsa-miR-19a-3p, hsa-miR-19b-3p,
hsa-miR-200a-3p, hsa-miR-200b-3p, hsa-miR-200c-3p, hsa-miR-204-5p, hsa-miR-205-5p, hsa-miR-208a-3p, hsa-miR-20a-5p, hsa-miR-21-5p, hsa-miR-210-3p, hsa-miR-212-3p, hsa-miR-214-3p, hsa-miR-215-5p, hsa-miR-218-5p, hsa-miR-22-3p, hsa-miR-22-5p, hsa-miR-221-3p, hsa-miR-222-3p, hsa-miR-223-3p, hsa-miR-224-5p, hsa-miR-23a-3p, hsa-miR-23b-3p, hsa-miR-24-3p, hsa-miR-25-3p, hsa-miR-26a-5p, hsa-miR-26b-5p,
hsa-miR-27a-3p, hsa-miR-27b-3p, hsa-miR-296-3p, hsa-miR-29a-3p, hsa-miR-29b-3p, hsa-miR-29c-3p, hsa-miR-29c-5p, hsa-miR-30a-3p, hsa-miR-30a-5p, hsa-miR-30b-5p, hsa-miR-30c-1-3p, hsa-miR-30c-5p, hsa-mir-31, hsa-miR-31-3p, hsa-miR-31-5p, hsa-miR-32-5p, hsa-miR-320a-3p, hsa-miR-320b, hsa-miR-320c, hsa-miR-324-3p, hsa-miR-324-5p, hsa-miR-326, hsa-miR-328-3p, hsa-miR-330-3p, hsa-miR-331-3p,
hsa-miR-335-5p, hsa-miR-339-5p, hsa-miR-33a-5p, hsa-miR-340-5p, hsa-miR-342-3p, hsa-miR-342-5p, hsa-miR-346, hsa-miR-34a-5p, hsa-miR-361-5p, hsa-miR-365a-3p, hsa-miR-373-3p, hsa-miR-374a-5p, hsa-miR-374b-5p, hsa-miR-375-3p, hsa-miR-378a-3p, hsa-miR-378a-5p, hsa-miR-378c, hsa-miR-421, hsa-miR-423-3p, hsa-miR-423-5p, hsa-miR-424-5p, hsa-miR-425-3p, hsa-miR-425-5p, hsa-miR-429, hsa-miR-454-3p,
hsa-miR-455-3p, hsa-miR-484, hsa-miR-491-5p, hsa-miR-500a-3p, hsa-miR-503-5p, hsa-miR-504-5p, hsa-miR-505-3p, hsa-miR-505-5p, hsa-miR-532-3p, hsa-miR-590-3p, hsa-miR-598-3p, hsa-miR-613, hsa-miR-615-3p, hsa-miR-625-5p, hsa-miR-630, hsa-miR-650, hsa-miR-663a, hsa-miR-671-5p, hsa-miR-675-5p, hsa-miR-7-5p, hsa-miR-744-5p, hsa-miR-760, hsa-miR-766-3p, hsa-miR-769-3p, hsa-miR-769-5p,
hsa-miR-877-3p, hsa-miR-877-5p, hsa-miR-9-5p, hsa-miR-92a-3p, hsa-miR-92b-3p, hsa-miR-93-3p, hsa-miR-93-5p, hsa-miR-935, hsa-miR-96-5p, hsa-miR-98-5p, hsa-miR-99a-5p, hsa-miR-99b-3p, hsa-miR-99b-5p
